Organism: Homo sapiens
Source: miEAA, miRPathDB Reactome mature

microRNAs (11):
- hsa-miR-139-5p
- hsa-miR-17-3p
- hsa-miR-186-5p
- hsa-miR-298
- hsa-miR-34a-5p
- hsa-miR-4682
- hsa-miR-5591-5p
- hsa-miR-6726-5p
- hsa-miR-889-5p
- hsa-miR-9-3p
- hsa-miR-920

microRNA set: The NLRP3 inflammasome
